spondyloepimetaphyseal dysplasia with joint laxity, type 1, with or without fractures
Homo sapiens, GenCC gene-disease validity submissions

Identifier: MONDO:0010075

Genes (1):
- B3GALT6 (beta-1,3-galactosyltransferase 6): strong (autosomal recessive, Genomics England PanelApp); strong (autosomal recessive, Labcorp Genetics (formerly Invitae)) PMID:7209574 PMID:8182720; definitive (autosomal recessive, G2P) PMID:23664117; supportive (autosomal recessive, Orphanet) PMID:36779427
